Cell type: Claudin-low cell, Bladder, Bladder Cancer
Species: Homo sapiens
Database: CellMarker 2.0
Papers: Identification of glycogene-type and validation of ST3GAL58 as a biomarker predicts clinical outcome and cancer cell invasion in urinary bladder cancer. Theranostics 2020 (PMID 32929335)
Tissue: Bladder
Condition: Bladder Cancer

Marker genes (9):
- CDH1 (cadherin 1): review (PMID 32929335)
- CLDN3 (claudin 3): review (PMID 32929335)
- CLDN4 (claudin 4): review (PMID 32929335)
- CLDN7 (claudin 7): review (PMID 32929335)
- SNAI2 (snail family transcriptional repressor 2): review (PMID 32929335)
- TWIST1 (twist family bHLH transcription factor 1): review (PMID 32929335)
- VIM (vimentin): review (PMID 32929335)
- ZEB1 (zinc finger E-box binding homeobox 1): review (PMID 32929335)
- ZEB2 (zinc finger E-box binding homeobox 2): review (PMID 32929335)
